Organism: Homo sapiens
Source: Harmonizome dataset DisGeNET Gene-Disease Associations
Set type: disease
Association: gene-disease associations curated from genetic association studies
Measurement: genetic association by data aggregation from genome-wide association and other genetic association studies

Genes (11):
- AMELX (amelogenin X-linked)
- HLA-DQB1 (major histocompatibility complex, class II, DQ beta 1)
- IL15 (interleukin 15)
- IL2 (interleukin 2)
- IL2RB (interleukin 2 receptor subunit beta)
- IL6 (interleukin 6)
- MYO9B (myosin IXB)
- SMAD7 (SMAD family member 7)
- SOAT1 (sterol O-acyltransferase 1)
- TNFRSF8 (TNF receptor superfamily member 8)
- TRG (T cell receptor gamma locus)

Gene list: Refractory Celiac Disease
Link: https://www.disgenet.org/browser/0/1/0/C4749333
